organelle inner membrane
Bos taurus, Gene Ontology annotations

The inner, i.e. lumen-facing, lipid bilayer of an organelle envelope; usually highly selective to most ions and metabolites.

Identifier: GO:0019866
Parent terms: is a organelle membrane; part of organelle envelope
Child terms with annotated genes: nuclear inner membrane (36); mitochondrial inner membrane (473)
Aspect: cellular component
Further genes annotated only to more specific terms: 508
Evidence codes: IEA electronic annotation

Genes annotated directly (1):
- NEU4 (neuraminidase 4): located in, IEA
